Organism: Xenopus tropicalis
Source: Alliance of Genome Resources disease annotations
Evidence codes: IEA electronic annotation

Associated genes (1):
- znf423 (zinc finger protein 423): implicated via orthology, IEA based on ZNF423 (Hsa)

Disease: nephronophthisis 14
A nephronophthisis that has material basis in homozygous mutation in the ZNF423 gene on chromosome 16q12.1.
Identifier: DOID:0111122
Synonyms: NPHP14
Parent terms: is a Joubert syndrome; is a nephronophthisis
